Organism: Rattus norvegicus
Source: Rat Genome Database disease ontology annotations
Evidence codes: ISO sequence orthology

Genes annotated directly (10):
- Msh6 (mutS homolog 6): ISO from ClinVar PMID:15483016
- Otx2 (orthodenticle homeobox 2): ISO from CTD
- Lhx3 (LIM homeobox 3): ISO from ClinVar PMID:16199547
- Hesx1 (HESX homeobox 1): ISO from ClinVar PMID:19093031
- Magel2 (MAGE family member L2): ISO from ClinVar PMID:25473036
- Prop1 (PROP paired-like homeobox 1): ISO from ClinVar
- Ube2a (ubiquitin-conjugating enzyme E2A): ISO from ClinVar
- Pou1f1 (POU class 1 homeobox 1): ISO from ClinVar PMID:15928241
- Ptpn11 (protein tyrosine phosphatase, non-receptor type 11): ISO from ClinVar PMID:11992261
- Gli2 (GLI family zinc finger 2): ISO from ClinVar PMID:25741868

Further genes annotated to more specific terms (5):
Foxa2, Lhx4, Rnpc3, Robo1, Sox3

Disease: combined pituitary hormone deficiency
A hypopituitarism characterized by deficiency in growth hormone and at least one other pituitary hormone.
Identifier: DOID:9410
Synonyms: panhypopituitarism; Simmond's disease; Simmonds' disease
Parent terms: is a hypopituitarism
Child terms with annotated genes: combined or isolated pituitary growth hormone deficiency 7 (1); combined pituitary hormone deficiency 4 (1); combined or isolated pituitary hormone deficiency 8 (1); combined or isolated pituitary hormone deficiency 1 (4); combined pituitary hormone deficiency 2 (1); combined pituitary hormone deficiency 3 (2); combined pituitary hormone deficiency 6 (1); X-linked panhypopituitarism (1); Combined Pituitary Hormone Deficiency 5 (1)
